RUVBL2
Homo sapiens, Enrichr library BioPlex 2017

Set type: proteins that physically interact with the named protein or belong to its complex
Resource: http://bioplex.hms.harvard.edu/

Genes (46):
ACTL6B ACTR5 ACTR6 ACTR8 BRD8 CAMKK1 CRTAC1 DKC1 DMAP1 DPCD EP400 EPC1 EPC2 FOXR2 H2BC1 ING3 INO80 INO80B INO80C INO80D INO80E KAT5 KCTD15 MBTD1 MCRS1
MEAF6 MORF4L1 MRGBP MYCL NFRKB PIH1D1 POLR3A RDM1 RUVBL1 SRCAP TFPT TRRAP UCHL5 URI1 UXT VPS72 WDCP YEATS4 YY1 ZNHIT1 ZNHIT2
